Organism: Homo sapiens
Source: Enrichr library Rummagene signatures
Set type: gene sets mined from supplementary tables of open-access papers
Resource: https://rummagene.com/

Labelled up (1928):
AADAT ABCA12 ABCA13 ABCB6 ABCC1 ABCC2 ABHD12B ABLIM2 ABTB3 ACAN ACBD7 ACD ACSL6 ACTL10 ACTR3B ACTR5 ADA ADAM12 ADAM32 ADAM8 ADAMTS12 ADAMTS14 ADAMTS2 ADAMTS6 ADAMTS7
ADAMTSL2 ADAMTSL5 ADAT2 ADCY3 ADGRG1 ADH4 ADRA2C ADRM1 AEN AGAP3 AGRN AGT AGTRAP AHCY AHSG AJUBA AKR1C1 AKR1C2 AKR1C3 AKR1C4 AKR1E2 ALB ALDH3B2 ALDH4A1 ALG3
ALKAL1 ALKBH2 ALPG ALPI ALPK2 ALPK3 ALPP AMBP AMH AMPD2 ANGPT2 ANKRD13B ANKRD13D ANKS6 ANKZF1 ANLN ANO1 ANO9 ANTKMT ANXA10 ANXA3 AP1S3 AP3M2 APCDD1 APLN
APOA2 APOC1 APOH APOLD1 AQP5 AQP9 AREG ARFGAP1 ARHGAP33 ARHGAP39 ARHGEF19 ARHGEF38 ARHGEF39 ARID3A ARMC10 ARMC2 ART3 ARVCF ASB9 ASCL2 ASCL5 ASF1B ASGR1 ASGR2 ASIC1
ASIC3 ASNS ASPHD1 ASPM ATAD2 ATAD3A ATAD3B ATAD3C ATAD5 ATAT1 ATG9B ATIC ATP11A ATP2A1 ATP6V1C2 ATP6V1E2 ATXN7L2 AUNIP AURKA AURKB AXIN2 AZGP1 B3GNT4 B4GALNT4 B9D1
BAAT BACE2 BAMBI BATF BBC3 BBLN BCL2L1 BCL2L12 BDNF BEAN1 BFSP1 BGN BHLHE40 BICD1 BICDL1 BID BIRC5 BIRC7 BLM BMAL2 BMP4 BMP7 BOP1 BRAT1 BRCA1
BRCA2 BRICD5 BRIP1 BRIX1 BRSK2 BTBD16 BTBD19 BTNL9 BUB1 BUB1B BYSL C2 C2CD4A C2CD4B C2CD4D C4BPA C9 CA9 CACNA1D CACNA1E CACNG4 CACNG8 CAD CADPS CALB1
CALCA CALML3 CAMKV CAPN12 CARD14 CARMIL3 CARS2 CBARP CBFB CBLIF CBLN1 CBX2 CBX3 CBX4 CBX8 CCDC150 CCDC170 CCDC187 CCDC74A CCDC74B CCDC78 CCDC85B CCDC86 CCDC88B CCL18
CCL20 CCL24 CCL26 CCL3 CCL3L1 CCL3L3 CCN4 CCN6 CCNA2 CCNB1 CCNB1IP1 CCNB2 CCND1 CCNE1 CCNF CCNL2 CCNO CCSAP CCT2 CCT3 CCT6A CD276 CD44 CD46 CD55
CD70 CDC20 CDC25A CDC25B CDC25C CDC45 CDC6 CDC7 CDCA2 CDCA3 CDCA4 CDCA5 CDCA7 CDCA8 CDH11 CDH16 CDH24 CDH3 CDH6 CDK1 CDK2 CDK4 CDK5RAP1 CDKN2A CDKN3
CDR2L CDT1 CEACAM1 CEACAM5 CEACAM6 CEACAM7 CEBPB CECR2 CEL CELSR1 CELSR3 CEMIP CENPA CENPE CENPF CENPH CENPI CENPN CENPP CENPW CEP250 CEP55 CEP72 CFAP119 CFAP157
CFAP20DC CFAP251 CFAP263 CFAP45 CFAP92 CFB CFI CGAS CGREF1 CHAC1 CHAF1B CHCHD6 CHD7 CHEK1 CHI3L1 CHPF CHST4 CHSY3 CHTF18 CIBAR1 CILP2 CIP2A CIT CITED1 CITED4
CKAP2 CKAP2L CKMT2 CKS1B CKS2 CLBA1 CLCN4 CLCN5 CLDN1 CLDN10 CLDN14 CLDN16 CLDN18 CLDN2 CLDN9 CLEC5A CLIC3 CLPB CLSPN CMSS1 CMTM7 CMTM8 CNIH3 CNN2 COCH
COL10A1 COL11A1 COL11A2 COL12A1 COL1A1 COL1A2 COL22A1 COL27A1 COL2A1 COL3A1 COL4A1 COL5A1 COL5A2 COL5A3 COL7A1 COL8A1 COL9A1 COL9A2 COL9A3 COMP COMT CORIN COXFA4L2 CPAP CPLX1
CPN1 CPNE1 CPNE7 CPXM1 CRABP2 CREG2 CRP CSE1L CSF3 CSMD2 CST6 CTHRC1 CTLA4 CTPS1 CTSH CTSL CTSV CTTNBP2 CTU1 CTU2 CXCL1 CXCL11 CXCL17 CXCL2 CXCL3
CXCL5 CXCL6 CXXC5 CYP24A1 CYP27B1 CYP2D6 CYP2D7 CYP2E1 CYP2S1 CYP2W1 CYP39A1 CYP4F3 CYP4X1 CYSRT1 DACH1 DBF4 DBNDD1 DCAF13 DCDC2 DCUN1D5 DDIAS DDIT4 DDN DDX10 DDX11
DDX11L8 DDX12P DDX21 DDX27 DDX31 DDX39A DDX55 DDX56 DEPDC1B DGAT2 DHCR7 DHRS2 DHX34 DIAPH3 DIO2 DIO3 DKC1 DKK1 DKK4 DLEU7 DLGAP5 DLX3 DLX6 DMBX1 DMKN
DMRTA2 DNA2 DNAAF11 DNAAF3 DNAAF5 DNAH10 DNAH14 DNAH2 DNAH5 DNAJC2 DNASE1L2 DNMT3B DNTTIP1 DOK7 DPCD DPEP1 DPH7 DPP7 DRD2 DRD4 DSC3 DSCC1 DSG3 DSG4 DSN1
DTD1 DTL DTNB DTYMK DUOXA2 DUS3L DUS4L DUSP14 DUSP15 DUSP2 DUSP4 DYNLT2 E2F1 E2F5 E2F7 EBPL ECE2 ECEL1 ECT2 EDAR EDNRA EEF1AKMT1 EEF1E1 EEPD1 EFNA3
EGFL6 EIF2S2 EIF2S3 EIF2S3B EIF3B EIF4EBP1 EIF5A2 ELF5 ELFN1 EME1 EME2 EMX1 EN2 ENC1 ENGASE ENTR1 EPDR1 EPHA1 EPHB2 EPHB3 EPHB4 EPHX3 EPHX4 EPOP EPYC
ERCC6L EREG ERFE ERICH2 ERP27 ESM1 ESPL1 ETV4 ETV5 EVA1A EVPL EVX1 EXO1 EXOSC2 EXOSC4 EXOSC5 EXOSC7 EXOSC8 EYA1 EZH2 F12 F2 F2R F2RL2 F5
F7 FADS1 FADS2 FADS3 FAM169A FAM174C FAM222A FAM227A FAM241B FAM53A FAM89A FANCA FANCB FANCD2 FANCI FAP FASN FBF1 FBL FBXL16 FBXL6 FBXO16 FBXO2 FBXO41 FCGR3A
FCGR3B FCHO1 FERMT1 FEZF1 FGA FGB FGF18 FGF19 FGF20 FGFR4 FGFRL1 FGG FGGY FGL1 FIBCD1 FIGNL1 FJX1 FKBP10 FMO3 FNDC11 FOLR1 FOSL1 FOXA2 FOXC1 FOXC2
FOXD1 FOXJ1 FOXM1 FOXO6 FOXP3 FOXP4 FOXQ1 FOXRED2 FOXS1 FPGS FREM1 FRMD5 FSCN1 FSTL3 FSTL4 FTSJ1 FUT1 FXYD5 FZD10 FZD3 FZD9 GABRA3 GABRA4 GABRD GABRE
GABRP GAD1 GAL GALK1 GALNT6 GALNT9 GARIN5A GARS1 GAS2 GATA4 GC GDF10 GDF15 GDPD5 GFUS GGCT GGH GINS1 GINS2 GINS4 GJB3 GJB4 GJB5 GLA GLS2
GMPR GNA15 GNB1L GNG4 GNL3 GOLGA7B GOLT1A GPC2 GPCPD1 GPR143 GPR157 GPR180 GPR19 GPR3 GPR4 GPR84 GPSM2 GPT2 GPX2 GRAMD1A GRAMD2A GRB7 GREB1 GREB1L GRHL1
GRHL3 GRIN2B GRIN2D GRINA GRIP2 GRM8 GRP GRPEL2 GRPR GSDMA GSTP1 GTF2F2 GTF2IRD1 GTF3A GTPBP3 GTPBP4 GTSE1 GZMB GZMH H1-3 H1-4 H1-5 H2AC20 H2AC25 H2AC4
H2AC7 H2AC8 H2AX H2BC10 H2BC11 H2BC13 H2BC18 H2BC21 H2BC4 H2BC5 H2BC6 H2BC7 H2BC8 H3C13 H3C14 H3C15 H4C1 H4C11 H4C12 H4C13 H4C14 H4C15 H4C16 H4C2 H4C3
H4C4 H4C5 H4C6 H4C8 H4C9 HABP2 HACD3 HAGHL HAMP HAPLN3 HASPIN HAUS5 HAUS6 HAUS7 HCAR1 HCAR2 HCAR3 HCN1 HEATR1 HECW1 HECW2 HELLS HELZ2 HENMT1 HEPHL1
HES6 HGH1 HILPDA HJURP HM13 HMGA1 HMGA2 HMMR HOMER1 HOXA9 HOXB6 HOXB8 HOXC11 HOXC6 HP HPD HPDL HPN HPR HPX HRG HROB HS3ST3A1 HS6ST2 HSF4
HSP90AB1 HSP90AB3P HSPA4L HSPD1 HSPH1 HTR1D HTRA3 HUNK HYAL3 IARS1 IBSP IER3 IER5L IFITM1 IFITM2 IFITM3 IFRD2 IGF2 IGF2BP1 IGF2BP3 IGFBP1 IGFL2 IGFL3 IGFL4 IGFN1
IL11 IL13RA2 IL1A IL1B IL1RAP IL1RN IL20RA IL23A IL36R IMPDH1 INHBA INHBB INHBE INPP5D INTS13 IPO4 IPO5 IQANK1 IQCH IQGAP3 IRAK1 IRAK2 IRX2 IRX3 IRX5
ISM1 ISM2 ITGA11 ITGA2 ITGAX ITGB8 ITGBL1 ITIH1 ITIH2 ITIH3 ITLN1 ITLN2 JADE3 JAG2 JPH1 JSRP1 KAT2A KCNH8 KCNJ11 KCNJ14 KCNJ15 KCNK15 KCNK9 KCNN4 KCNQ1
KCNT1 KCP KCTD14 KCTD16 KHDC4 KIAA1549 KIAA1549L KIF12 KIF14 KIF18A KIF18B KIF20A KIF21B KIF23 KIF24 KIF26B KIF2C KIF4A KIF4B KIF9 KIFC1 KIFC2 KIFC3 KISS1 KLC3
KLHL17 KLHL29 KLHL31 KLHL32 KLHL35 KLK10 KLK11 KLK12 KLK6 KLK7 KLK8 KLRG2 KNDC1 KNSTRN KNTC1 KPNA2 KREMEN2 KRT14 KRT15 KRT16 KRT17 KRT23 KRT40 KRT5 KRT6A
KRT6B KRT6C KRT7 KRT75 KRT80 KYAT1 L1TD1 L3MBTL1 LAGE3 LAPTM4B LARGE2 LAS1L LBP LBX2 LCN12 LCN15 LCN2 LDLRAD3 LEF1 LEMD1 LGR5 LGR6 LHFPL7 LIF LIME1
LIMK1 LIPG LMNB2 LMTK3 LOX LOXL2 LPCAT1 LPO LRATD2 LRFN4 LRP11 LRP8 LRRC10B LRRC15 LRRC34 LRRC36 LRRC37A LRRC37A2 LRRC37A3 LRRC37B LRRC61 LRRC73 LRRC8E LRRN1 LSM7
LTB4R LTB4R2 LY6D LY6E LY6G6C LY6G6D LYAR LYPD3 LYPD6B LYZ LZTS1 LZTS3 MACC1 MACROD1 MAD2L1 MAD2L2 MAGEA1 MAGEA10 MAGEA11 MAGEA12 MAGEA2 MAGEA2B MAGEA3 MAGEA4 MAGEA6
MAGEA8 MAGEA9 MAGEA9B MAGEB6 MAGEB6B MAK MANEAL MAP7D2 MAPK15 MARCHF9 MAT1A MATCAP2 MATN3 MC1R MCEMP1 MCIDAS MCM10 MCM2 MCM3 MCM4 MCM7 MCM8 MCMDC2 MDFI ME1
MEGF11 MEGF6 MELK MELTF MEST MET METTL1 METTL26 METTL27 MEX3A MEX3D MFAP2 MFSD12 MIA MIF MINAR1 MINDY4 MKI67 MLXIPL MMP1 MMP10 MMP11 MMP12 MMP13 MMP14
MMP3 MMP7 MMP8 MMP9 MMS22L MND1 MOCS3 MOK MORC4 MORN3 MPIG6B MPP3 MRGBP MROH6 MRPL17 MRPS23 MRTO4 MSH5 MSI2 MSLN MST1 MST1L MSX1 MSX2 MTBP
MTERF3 MTFR2 MTG2 MTHFD1L MTHFD2 MUC16 MUC5AC MUC6 MYADML2 MYBBP1A MYBL2 MYCN MYH7B MYO7A MYOM3 MYT1 MZT1 MZT2A MZT2B NAA10 NAA25 NALF2 NANOS3 NANP NAT10
NAT9 NBEAL2 NCAPD3 NCAPG NCAPG2 NCAPH NDUFAF8 NEB NEBL NECTIN4 NEIL3 NEK2 NEK5 NELFCD NFE2 NFE2L3 NFXL1 NHS NIFK NKD1 NKD2 NKRF NKX2-1 NKX6-3 NLE1
NMB NME1 NMU NMUR2 NOB1 NOC3L NOC4L NOD2 NOL6 NOLC1 NOP16 NOP2 NOP56 NOP58 NOTCH3 NOTUM NOX4 NPC1L1 NPEPL1 NPFFR1 NPM2 NPM3 NPRL3 NPSR1 NPTX2
NPW NQO1 NR0B2 NR2C2AP NRCAM NSDHL NSMF NSUN5 NSUN5P2 NT5DC2 NTHL1 NTMT1 NUDCD1 NUDT1 NUF2 NUFIP1 NUP155 NUP210 NUP58 NUP62CL NUSAP1 NUTF2 NXF3 NXPH4 NXT1
OBSCN OCA2 ODAM ODC1 OGT OLFM4 OLFML2B OLR1 ONECUT2 ONECUT3 OPRD1 OR51E1 ORC1 ORC6 ORM1 ORM2 OSBPL3 OSM OTUB2 OTUD6B OTX1 OVGP1 OXGR1 OXTR P3H1
P4HA3 PABPC1 PABPC1L PABPC3 PACC1 PADI1 PADI3 PAFAH1B3 PAH PAICS PALD1 PALM3 PAN3 PAQR4 PARPBP PASK PAX9 PAXX PBX4 PCDHB10 PCDHB9 PCDHGA1 PCED1A PCID2 PCMTD2
PCNA PCNX2 PCSK1 PCSK4 PCSK9 PDCD2L PDCD5 PDE10A PDF PDIA2 PDPN PDRG1 PDX1 PDZK1IP1 PERM1 PERP PF4 PF4V1 PFDN2 PFDN4 PGAM5 PGC PGF PGGHG PHACTR3
PHF19 PHGDH PHKA1 PHLDA1 PHLDA2 PHYHIPL PIERCE1 PIF1 PILRB PIMREG PIPOX PITX1 PIWIL1 PKMYT1 PKP1 PLA2G2F PLA2G3 PLA2G4D PLAAT3 PLAGL2 PLAU PLCB4 PLCG1 PLEKHB1 PLEKHG4
PLEKHG5 PLEKHN1 PLEKHS1 PLG PLK1 PLOD3 PLPP2 PLPP4 PLPPR1 PLS3 PLXNA1 PLXNA3 PMAIP1 PMEPA1 PMFBP1 PNMA5 PNO1 PNPLA3 PNPT1 PODNL1 PODXL2 POGLUT2 POLB POLD1 POLD2
POLE2 POLQ POLR1B POLR1C POLR1D POLR1G POLR3G POP1 POSTN POU5F1 POU5F1B POU6F2 PPA1 PPAT PPBP PPFIA4 PPIL1 PPM1H PPM1J PPM1N PPP1R13L PPP1R35 PPP2R2C PPP2R3B PPRC1
PRB1 PRB2 PRB3 PRB4 PRC1 PRDX4 PRELID3A PRH1 PRH2 PRKCG PRKDC PRMT1 PRMT3 PROCR PROK2 PROSER1 PROX1 PRR11 PRR19 PRR22 PRR36 PRR7 PRR9 PRRX1 PRSS1
PRSS2 PRSS21 PRSS22 PRSS3 PRSS33 PRSS3P2 PRSS51 PRSS53 PRSS56 PSAT1 PSG1 PSG3 PSG4 PSG6 PSG7 PSG8 PSG9 PSMA7 PSMG1 PSMG3 PSMG4 PSPH PSRC1 PTK7 PTP4A3
PTPN13 PTPRO PTPRU PTTG1 PTTG2 PTTG3P PUM3 PUS1 PUS7 PUSL1 PYCR1 PYCR3 QPCT QPRT QSOX2 QTGAL R3HDML RAB15 RAB36 RAB5IF RAC3 RACGAP1 RAD18 RAD51AP1 RAD54B
RAD54L RAE1 RAET1E RAET1G RAET1L RAN RANBP1 RANBP17 RANGAP1 RASAL1 RASGEF1A RASGRF1 RASL10B RASSF10 RBBP8NL RBL1 RBM28 RBP1 RBP4 RCBTB1 RCC1 RCL1 RCN1 RCOR2 RDH16
RDM1 RECQL4 REG1A REG1B REG3A REG3G REG4 RELL2 RELT REM2 REN REX1BD RFC3 RFC4 RFWD3 RGL3 RGS16 RHBDF2 RHBDL1 RHCG RHEBL1 RHOD RHPN1 RIBC2 RIIAD1
RIN1 RIPK2 RIPPLY3 RNASEH2A RNF182 RNF183 RNF208 RNF32 RNF39 RNF43 RNFT2 ROBO2 RPGRIP1L RPL22L1 RPL36A RPL8 RPN2 RPP40 RPS15 RPS2 RPS21 RPS6KL1 RPUSD1 RRM2 RRP1
RRP12 RRP9 RRS1 RTEL1 RTKN RTKN2 RTN4R RTN4RL2 RUBCNL RUMY1 RUMY2 RUMY3 RUMY4 RUNX1 RUVBL1 RUVBL2 S100A11 S100A2 S100A3 S100A9 SAA1 SAA2 SAA4 SAC3D1 SACK1A
SACK1H SALL4 SAMD10 SAPCD2 SBK1 SBSPON SCARB1 SCARF2 SCD SCLY SCUBE3 SCX SEC14L2 SEC16B SEMA3F SEMG1 SEMG2 SERPINA10 SERPINA7 SERPINB2 SERPINB5 SERPINB7 SERPINC1 SERPIND1 SERPINE1
SERPINE2 SERPINF2 SERPINH1 SETD6 SEZ6L2 SFRP4 SFTA2 SFTPB SFXN3 SGIP1 SGO1 SH2D2A SH3TC2 SHB SHCBP1 SHH SHISA2 SHLD1 SHMT2 SHROOM4 SIGLEC15 SIGMAR1 SIM2 SINHCAF SIX1
SIX2 SIX4 SKA1 SKA3 SKAP1 SKP2 SLC11A1 SLC11A2 SLC12A2 SLC12A8 SLC13A3 SLC13A5 SLC14A1 SLC17A9 SLC19A1 SLC1A5 SLC1A7 SLC22A15 SLC22A3 SLC25A22 SLC25A27 SLC25A29 SLC25A32 SLC26A9 SLC27A5
SLC28A3 SLC29A1 SLC2A1 SLC2A12 SLC2A8 SLC30A2 SLC33A2 SLC34A2 SLC35D3 SLC35E4 SLC38A11 SLC38A3 SLC38A5 SLC39A10 SLC39A2 SLC3A2 SLC43A1 SLC4A11 SLC4A8 SLC52A1 SLC52A2 SLC5A2 SLC5A6 SLC6A1 SLC6A14
SLC6A20 SLC6A6 SLC7A1 SLC7A11 SLC7A5 SLC7A6 SLC9A5 SLC9A7 SLCO1B1 SLCO1B3 SLCO1B7 SLCO4A1 SLCO5A1 SMOC1 SMOX SMTNL2 SMYD5 SNAI1 SNCAIP SND1 SNRPB SNRPF SNTB1 SOD3 SORD
SOX1 SOX12 SOX14 SOX2 SOX4 SOX9 SP5 SP6 SP8 SPACA3 SPARC SPATA17 SPATA25 SPATA33 SPATA6L SPC24 SPC25 SPDL1 SPHK1 SPIN4 SPINDOC SPINK4 SPNS2 SPNS3 SPOCD1
SPON2 SPP1 SPRED3 SPRR1A SPRR1B SPRR2A SPRR2B SPRR2D SPRR2E SPRR2F SPRR2G SPRR3 SPRY4 SPTBN2 SPTBN5 SQLE SRCIN1 SRM SRMS SRPX2 SSBP4 SSC4D SSTR5 STC1 STC2
STIL STK31 STK32C STMN3 STOX1 STPG4 STRA6 STRIP2 STX16 STX1A STXBP1 STYXL2 SULF1 SULT1C2 SULT1E1 SULT2B1 SUSD3 SUV39H1 SUV39H2 SYCP2 SYN3 SYNE4 SYT12 SYT7 SYT8
SYTL1 TACC3 TACSTD2 TAF1A TAF1D TAFA5 TAMM41 TARBP1 TBC1D16 TBC1D24 TBC1D30 TBC1D31 TBX15 TBX18 TBX4 TBX6 TCAP TCF3 TCF7 TCFL5 TCOF1 TCP11 TDO2 TDRD1 TDRD5
TEAD4 TEDC2 TELO2 TERT TESC TEX10 TEX30 TF TFAP2A TFAP4 TFF1 TFF2 TFR2 TG TGDS TGFBI TGIF1 TGIF2 TGM1 TGS1 TH THBS2 THEM6 THUMPD2 THY1
TICRR TIGD4 TIMELESS TIMP1 TKT TKTL1 TLCD1 TLCD3A TLX1 TM4SF1 TM4SF4 TM7SF2 TMEM132A TMEM147 TMEM151A TMEM158 TMEM160 TMEM161A TMEM178B TMEM198 TMEM201 TMEM255B TMEM41A TMEM52 TMEM63A
TMEM67 TMEM74B TMEM9 TMEM97 TMPRSS11E TMPRSS13 TMPRSS3 TMPRSS5 TMTC4 TNFAIP6 TNFRSF10A TNFRSF10B TNFRSF10C TNFRSF10D TNFRSF11B TNFRSF12A TNFRSF19 TNFSF11 TNFSF15 TNFSF4 TNFSF9 TNNC2 TNNI3 TNNT1 TNNT2
TNS4 TOMM34 TONSL TOP1MT TOP2A TP53RK TP73 TPGS1 TPX2 TRAF5 TRAIP TRAP1 TRAPPC5 TREM1 TREM2 TRIB3 TRIM28 TRIM29 TRIM54 TRIM59 TRIM7 TRIM71 TRIM72 TRIP13 TRIP6
TRMT1 TRMT6 TRNP1 TROAP TRPM2 TRPV4 TRPV6 TSEN2 TSPAN5 TSPEAR TSPOAP1 TTC9 TTI1 TTK TTLL4 TTN TTR TTYH3 TUBB3 TWIST1 TWNK TXLNG TXNRD3 TYRO3 UBD
UBE2C UBE2S UBE2T UBE3D UBTD1 UBXN11 UCHL3 UCKL1 UCN UGGT2 UGT1A6 UGT2B10 UGT2B11 UGT2B15 UGT2B17 UGT2B28 UGT2B4 UGT2B7 UHRF1 ULBP1 ULBP2 ULBP3 UMODL1 UNC5A UNC5CL
UNC93A UPK3A UPK3B URB1 URB2 USPL1 UTP14A UTP14C UTP4 VARS1 VASH2 VCAN VEGFA VGF VMA21 VNN1 VSIG1 VSNL1 VSTM2L VTN VWA2 VWA5B1 VWCE WDR12 WDR27
WDR4 WDR43 WDR54 WDR62 WDR72 WDR74 WDR75 WDR77 WDR90 WDR97 WFDC3 WFS1 WIF1 WNT11 WNT2 WNT3 WNT5A WNT7B WT1 XKR9 XKRX XPNPEP3 XPO4 XPO5 XPOT
XRCC2 YAE1 YDJC YTHDF1 YY2 ZBTB12 ZBTB20 ZC3H8 ZC3HAV1L ZDHHC11 ZDHHC11B ZDHHC9 ZFPM1 ZGRF1 ZIC2 ZIC5 ZMIZ2 ZMYND15 ZMYND19 ZNF117 ZNF239 ZNF251 ZNF280B ZNF280C ZNF316
ZNF367 ZNF469 ZNF473 ZNF490 ZNF511 ZNF579 ZNF593 ZNF595 ZNF598 ZNF692 ZNF697 ZNF703 ZNF708 ZNF716 ZNF718 ZNF726 ZNF728 ZNF732 ZNF750 ZNF90 ZNG1A ZNG1B ZNG1C ZNG1E ZNG1F
ZNHIT2 ZP3 ZSWIM4

Set: PMC9968941-Table2.XLSX-up Cancer Vs normal-Gene Name
Study: PMC9968941
